positive regulation of pattern recognition receptor signaling pathway
Gallus gallus, Gene Ontology annotations

Any process that decreases the rate, frequency or extent of a pattern recognition receptor signaling pathway.

Identifier: GO:0062208
Parent terms: is a positive regulation of signal transduction; is a positive regulation of innate immune response; is a regulation of pattern recognition receptor signaling pathway
Regulates: positively regulates pattern recognition receptor signaling pathway
Child terms with annotated genes: positive regulation of toll-like receptor signaling pathway (1); positive regulation of toll-like receptor 2 signaling pathway (3); positive regulation of toll-like receptor 3 signaling pathway (4); positive regulation of toll-like receptor 4 signaling pathway (7); positive regulation of toll-like receptor 7 signaling pathway (4); positive regulation of toll-like receptor 8 signaling pathway (2); positive regulation of toll-like receptor 9 signaling pathway (6); positive regulation of nucleotide-binding domain, leucine rich repeat containing receptor signaling pathway (1); positive regulation of inflammasome-mediated signaling pathway (19); positive regulation of cGAS/STING signaling pathway (9); positive regulation of MDA-5 signaling pathway (3); positive regulation of RIG-I signaling pathway (5)
Aspect: biological process
Evidence codes: IBA biological aspect of ancestor; IEA electronic annotation

Genes annotated directly (1):
- ZDHHC5 (zinc finger DHHC-type containing 5): involved in, IBA; IEA

Further genes annotated to more specific terms (44):
ZNRF1, DDX60, ZDHHC9, LATS1, PRKD1, TF, PPP2CB, CD36, TIRAP, P2RX7, DHX33, ANKRD17, HSP90B1, NEK7, PPP2CA, ADCY7, MFHAS1, SLC15A4, TRIM3, RSAD2, MYO1F, WDFY1, PUM2, CYBA, TLR4,
LATS2, NR1H3, MUL1, EGFR, MARCHF5, ZAP1, IFNW1, BRCC3, PTPN22, TAB1, ZDHHC1, MYD88, BTK, KAT2A, CASR, DHX58, SLC19A1, TASL, PIKFYVE
